Organism: Homo sapiens
Source: miEAA, miRTarBase mature

microRNAs (52):
hsa-miR-939-3p hsa-miR-1277-5p hsa-miR-4445-3p hsa-miR-1226-5p hsa-miR-6734-5p hsa-miR-4649-3p hsa-miR-495-5p hsa-miR-4757-5p hsa-miR-6744-3p hsa-miR-4496 hsa-miR-212-5p hsa-miR-6852-5p hsa-miR-1910-3p hsa-miR-6511a-5p hsa-miR-4800-5p hsa-miR-1343-3p hsa-miR-382-5p hsa-miR-4753-3p hsa-miR-6738-5p hsa-miR-6809-3p hsa-miR-193b-3p hsa-miR-3184-5p hsa-miR-5571-5p hsa-miR-6783-3p hsa-miR-6836-3p
hsa-let-7e-3p hsa-miR-125a-3p hsa-miR-640 hsa-miR-1827 hsa-miR-423-5p hsa-miR-4520-3p hsa-miR-3945 hsa-miR-5692c hsa-miR-660-3p hsa-miR-23a-5p hsa-miR-5692b hsa-miR-6878-3p hsa-miR-1306-5p hsa-miR-150-5p hsa-miR-1914-3p hsa-miR-548al hsa-miR-4756-3p hsa-miR-498-5p hsa-miR-3138 hsa-miR-4688 hsa-miR-6742-3p hsa-miR-23b-5p hsa-miR-4261 hsa-miR-6834-5p hsa-miR-5194
hsa-miR-3152-5p hsa-miR-6743-5p

microRNA set: MSANTD3
